Organism: Rattus norvegicus
Source: Rat Genome Database disease ontology annotations
Evidence codes: ISO sequence orthology; ISS sequence or structural similarity

Genes annotated directly (1):
- Fgfr2 (fibroblast growth factor receptor 2): ISO from OMIM; ISO from ClinVar PMID:10067911; ISO from ClinVar PMID:10835640; 2 more

Disease: Beare-Stevenson cutis gyrata syndrome
A syndrome that is characterized by cutis gyrata, acanthosis nigricans and craniosynostosis, has material basis in heterozygous mutation in the FGFR2 gene on chromosome 10q26.
Identifier: DOID:0050660
Synonyms: Beare-Stevenson syndrome; BSTVS; cutis gyrata syndrome of Beare and Stevenson; cutis gyrata syndrome of Beare-Stevenson
Parent terms: is a autosomal dominant disease; is a syndrome; is a craniosynostosis; is a scalp dermatosis; is a acanthosis nigricans; is a Skin Abnormalities
